Gene set: PMC5955399-oncotarget-09-23274-s009.xlsx-glucose up-Focal Adhesion Cellular Component P 4 1E-3
Species: Homo sapiens
Database: Enrichr library Rummagene signatures
Study: PMC5955399
Set type: gene sets mined from supplementary tables of open-access papers
Resource: https://rummagene.com/

Labelled up (11):
MYH9 CTNNB1 ITGAV ACTB RPS3A CDC42EP1 CCND3 EPHA2 NRP1 PDLIM1 MMP14
